Disease: maturity-onset diabetes of the young type 3
Species: Rattus norvegicus
Database: Rat Genome Database disease ontology annotations
Description: A maturity-onset diabetes of the young that has material basis in mutation in the HNF1A gene on chromosome 12q24.31.
Identifier: DOID:0111102
Synonyms: MODY3; MODY, Type 3
Parent terms: is a maturity-onset diabetes of the young
Evidence codes: ISO sequence orthology; ISS sequence or structural similarity

Genes annotated directly (4):
- Kcnj11 (potassium inwardly-rectifying channel, subfamily J, member 11): ISO from ClinVar PMID:25741868
- Hnf4a (hepatocyte nuclear factor 4, alpha): ISO from ClinVar PMID:25741868
- Gck (glucokinase): ISO from ClinVar PMID:10525657
- Hnf1a (HNF1 homeobox A): ISO from OMIM; ISO from ClinVar PMID:10027593; ISO from CTD PMID:29753610; 1 more
